RUNX1 (RUNX family transcription factor 1) (part 1 of 9)
Homo sapiens, UniBind robust binding sites

Method: ChIP-seq peaks with a well-placed motif match, within 1000 bases of a transcription start site; from most of the collection's experiments

Genes with a site, most supported first (23238):
BTRC, ODAD1, HYLS1, TMBIM4, ENSG00000228144, GTF2A2, SNAPC3, H6PD, PTPN22, CTTN, ENSG00000246889, MAP1LC3B2, RPL36, HSD11B1L, MICOS13, AAK1, THUMPD3, AC026191.1, NBEAL2, RPS3A, SSR1, FAM8A1, ENSG00000286885, CYP51A1, CYP51A1-AS1,
LMNA, LNCATV, ENSG00000260498, WDCP, ARID5A, RAB3GAP1, MFF, MFF-DT, ENSG00000159216, EIF1B, ENTPD3-AS1, RNF139, RNF139-DT, EXOSC4, AC109322.1, ENSG00000290230, PSIP1, PGK1, CD55, COA6, COA6-AS1, DCLRE1C, AP001885.2, CREBZF, FAM76B,
CEP57, SRSF5, LOC105370777, ENSG00000288801, AC135782.3, COASY, NFE2L1, NFE2L1-DT, BPI, SNAP29, PI4KA, RBSN, ENSG00000289750, CHIC2, ENSG00000287534, COPS4, ASNS, ESYT2, TADA1, ATP2B4, DSTYK, SNORD3J, EHD1, ANKRD13D, H2AX,
USP15, MIR6125, USP30, VPS29, RAD9B, ENSG00000278993, ENSG00000259003, ENSG00000259054, TRIP11, CSK, ZNF500, APOBR, LOC105371773, DHX8, MTMR4, ENSG00000289147, LDLRAD4, POLI, ENSG00000277324, ENSG00000279753, ZNF529, ZNF529-AS1, RNU4ATAC, ENSG00000265451, DARS1-AS1,
CHROMR, LINC00471, MKKS, SNAP23P1, POFUT2, ENSG00000223768, LOC124906209, RBM6, ATP2C1, PRKCI, TMEM267, AC114956.3, IQGAP2, RNF44, MGAT1, MAD2L1BP, PGM3, RWDD2A, ADGB, SLC33A2, TBL1X, ENSG00000232298, LAPTM5, ZMYM4, LRRC8C,
LRRC8C-DT, ENSG00000271949, DENND2D, CSDE1, TIPE2, ENSG00000279430, ARHGAP30, TPR, ODR4, SIRT1, NAT10, SLC3A2, SNHG1, SNORD25, SNORD26, MALAT1, AP000769.2, SC5D, OSBPL8, ENSG00000257526, ENSG00000176124, ABHD2, AC013565.3, CLEC16A, GSPT1,
ARL6IP1, ENSG00000260342, C16orf54, AC009133.3, CFAP20, ENSG00000260927, MSI2, RNFT1, RNFT1-DT, LIMD2, SEPTIN9, LOC112268198, ZNF397, ZNF561, ZNF561-AS1, KRI1, ZNF627, AKAP8L, ZBTB45, PIKFYVE, PPP1R16B, LGALS1, TTLL12, OGG1, C3orf86P,
C5orf34, AC114956.1, LNPEP, AC009126.1, STING1, FAF2, RGS14, H2BC6, ENSG00000283064, ZSCAN31, PI16, MMS22L, MIR2113HG, DSE, VTA1, NMBR, CCM2, MOSPD3, NTMT1, SKI, RPS8, SNORD46, AL592166.1, SNORD55, SLC44A3-AS1,
DCLRE1B, AP4B1, MRPS14, Y_RNA, AL136987.1, NUP133, ENSG00000223635, COPB1, PRMT3, MADD, LPXN, PRDM10, PRDM10-DT, ATP5F1B, SNORD59A, KBTBD6, KBTBD6-DT, HECTD1, BATF, SERF2, ICE2, RORA-AS1, USP3-AS1, ENSG00000176700, ENSG00000291159,
DBNDD1, H3-3B, PRPSAP1, JMJD6, METTL23, THOC1, ENSG00000263884, POLRMT, GTPBP3, ZNF181, AC020910.5, CYTH2, LOC105372430, MZF1, RPL23AP79, SFXN5, SUCLG1, ENSG00000289076, AL050403.2, HELZ2, ENSG00000237945, OSM, RAC2, LGALS2, TNRC6B,
ENSG00000261202, TOP2B, MIR4442, PLCXD2, NELFA, SMIM14, SMIM14-DT, LIN54, TTC33, PJA2, WDR36, AC008572.1, AL133268.2, H4C4, H4C5, ENSG00000289467, ENSG00000290051, DEF6, RPL10A, CLDN12, ENSG00000273299, PCM1, NBN, NFX1, CT70,
TIMP1, MORF4L2, ENSG00000231154, LINC00339, LINC01635, ENSG00000289694, SRSF10, SIKE1, RASSF5, LINC02608, CHRM3-AS2, NFKB2, TIAL1, CYP2E1, TSPAN32, C11orf21, VPS37C, LGALS12, MANSC1, ANKLE2, TTC5, AL356019.1, TMEM229B, ELL3, ENSG00000259273,
ZKSCAN2, ZKSCAN2-DT, FBXL9P, TMEM208, CENPT, NUDT7, P2RX1, CHRNE, USP22, LOC101927018, KPNB1, KPNB1-DT, ZNF652, ZNF652-AS1, PRR11, SKA2, SLC26A11, SGSH, ESCO1, TNPO2, CALR, ANO8, NAPA, ZNF837, AHSA2P,
TGOLN2, ENSG00000290110, KDM3A, AC017002.6, DUSP19, ANKRD44, CFLAR, CASP8, TMEM237, AC007279.2, SEC23B, GZF1, CST7, NCOA3, ENSG00000289564, MRTFA, CMTM6, ENSG00000289169, SMARCC1, AC096920.1, LINC00877, GSK3B, GSK3B-DT, ENSG00000232065, STAP1,
SEC31A, HELQ, MRPS18C, PCDH1, LOC105377730, ENSG00000289170, H2BC11, H2AC11, FKBP5, FAM135A, FAM135A-AS1, AKAP7, IFNGR1, COXFA4, AC007029.1, H2AZ2, VOPP1, SYPL1, CBLL1, CBLL1-AS1, CHPF2, CFAP418, ZBTB5, PCAT7, SYAP1,
APOOL, NADK, AC254633.1, EIF4G3, RPA2, LOC101926907, GFI1, ENSG00000235988, SLC50A1, LAMTOR2, IFI16, NUF2, RGS5, LOC127814295, SMG7, MDM4, TRAF3IP3, TMEM63A, ENSG00000289057, ZNF670-ZNF695, ZNF670, DHTKD1, VIM, ZNF22-AS1, ZNF22,
TFAM, TSPAN14, IDE, KIF11, NUCB2, KIF18A, METTL15, MRPL16, BIRC3, DYNC2H1, PCED1B-AS1, BIN2, KRR1, RILPL2, MIA2, ERO1A, TMEM260, NRDE2, GPR68, GPR132, TPM1, SMAD3, ECI1, ZNF821, TMEM97,
SPAG9, UBALD2, ARHGAP45, GADD45B, ENSG00000290070, PROSER3, RPS16, TMEM91, UBXN2A, MTHFD2, IL18RAP, BUB1, LOC105373554, DARS1, AC112721.2, RASSF2, SNX5, MGME1, LINC01431, ZBP1, CCT8, TRABD, AC090948.2, DENND6A, DENND6A-DT,
MAGEF1, LOC107986163, LOC102724877, LOC124909475, CCNI, ENSG00000289496, LOC124900931, SUB1, ANXA2R, RIOK1, CAGE1, H2AC6, H2BC4, ENSG00000291336, PDSS2, RNY3P11, CEP85L, VPS41, MPLKIP, SUGCT, ENSG00000105793, ENSG00000280440, HBP1, TES, ENSG00000279086,
CHCHD3, RNU6-92P, LUC7L2, STAU2, SNX16, LINC02235, CFAP418-AS1, ENSG00000202360, ENSG00000253669, SAXO1, RRAGA, IDNK, CNTRL, CXCR3, KCNAB2, RPL22, ENSG00000231978, RPL11, MYOM3, GRHL3, PIGV, CAP1, ATP6V0B, ENSG00000285649, CTH,
PIGK, ENSG00000289212, ZZZ3, IL6R, PPP2R5A, B3GALNT2, ENSG00000227953, ARL5B, EGR2, KIFBP, USP54, CHCHD1, ENSG00000288823, TMEM41B, API5, AP001189.5, AP003119.1, BIRC2, ENSG00000288833, TMEM123, TMEM123-DT, WNK1, CACNA2D4, GLI1, GIHCG,
FAABTP, RPL30P12, SELPLG, CORO1C, NUFIP1, GPALPP1, LTB4R, RPL36AL, MGAT2, AHSA1, ENSG00000259498, PPIB, UNC45A, ENSG00000272888, MPG, LOC101929566, QPRT, SPN, ITGAL, ARMC5, AC074050.2, CLUHP3, BBS2, ENSG00000260851, AC009127.1,
AC009054.2, ENSG00000260479, GAN, ENSG00000289067, EVI2A, RFFL, NBR1, ENSG00000267002, TOB1, TOB1-AS1, UNK, MIR4738, SEC14L1, YES1, SMAD2, PRSS57, NDUFS7, DOHH, MRPL54, ARHGEF18, ILF3, ILF3-DT, ENSG00000269243, IGFLR1, HSPB6,
CAPNS1, RAB4B, ENSG00000171570, TGFB1, SLC1A5, YPEL5, AC007100.1, SLC1A4, POLR1B, PSD4, ARL5A, CATIP-AS1, ENSG00000288819, BCS1L, ZNF142, NSFL1C, LOC101929698, ACSS2, SPAG4, PCIF1, AL162458.1, RNU6-696P, LZTR1, AC002470.1, IL17RE,
SATB1, RASSF1, ATXN7, ECT2, ENSG00000289385, DYNLT2B, TM4SF19-AS1, ENSG00000272741, CD38, RHOH, IGFBP7, AC111197.1, SLC39A8, CBR4, ENSG00000251445, NEIL3, MTMR12, ANXA2R-AS1, ENSG00000269961, FAM151B, FAM151B-DT, FARS2, LYRM4, C6orf62, CARMIL1,
LINC02980, H3C2, TSPYL1, MED23, ENPP3, MPC1, ENSG00000261420, ENSG00000196295, AOAH, WASL, WASL-DT, DOK2, LAPTM4B, PHF20L1, SLA, LOC101926948, PTPA, WAS, CTNNBIP1, LINC01778, CCDC30, SEC22B, UBQLN4, TSACC, CCT3,
CD247, AL359962.3, TNFSF4, FLVCR1, FLVCR1-DT, ENSG00000258082, WDR37, IDI1, LOC105378305, HIF1AN, KAZALD1-DT, PPFIBP2, AC006299.1, SVIP, QSER1, TTC9C, FERMT3, SAC3D1, NPAT, ATM, SENCR, ADIPOR2, CLEC12A, ARF3, ENSG00000272822,
BCDIN3D, ATP5MC2, HSD17B6, PRIM1, ELK3, ACTR6, NAA25, SIRT4, AL355075.3, TRAV22, PSMA3, VIPAS39, RCOR1, LOC105370791, TP53BP1, MAP1A, GABPB1-IT1, PIGB, PIGBOS1, CCPG1, PIERCE2, DPP8, ENSG00000280304, AC015660.5, ADAMTS17,
CORO1A, ENSG00000261416, E2F4, ENSG00000279693, LINC02139, SPECC1, STARD3, NMT1, DCAKD, MRPS23, SUPT4H1, MFSD11, SRSF2, CANT1, AC132938.2, MYL12B, MYL12-AS1, ENSG00000266891, RNF125, ENSG00000263917, AC021594.2, PEAK3, AC008764.7, NIBAN3, SDHAF1,
CCDC97, LOC105372401, EML2, SIGLEC6, ENSG00000252211, TAF1B, ATAD2B, MEMO1, RTN4, MTIF2, GCFC2, AC005034.6, TSGA10, LIPT1, ENSG00000273155, PTPN4, ARHGAP15, ACVR2A, CIRSR, SCRN3, MIR4437, ENSG00000289389, ASNSD1, ASDURF, ENSG00000286165,
SGO2, KANSL1L, NOL4L, ATP5F1E, ENSG00000289837, USP16, AF129075.2, TUBA8, PPIL2, MLC1, GHRL, SGO1, ENSG00000231304, CTNNB1, ENSG00000280173, FHIT, AC112219.2, ARHGAP31-AS1, ENSG00000289315, ENSG00000290079, FXR1, HSPA4L, RAD1, BRIX1, ENSG00000249881,
KCNK17, TBCC, ENSG00000289109, MATCAP2, ANLN, TMEM248, FGFR1, RRM2B, ENSG00000246263, MYORG, AL359710.1, ARPC5L, ENSG00000289285, SH2D3C, HCCS, HCCS-DT, RLIM, ZNF436, ZNF436-AS1, TAF12, ENSG00000284543, RNU5D-1, BTF3L4, EVI5, S100A5,
FCGR2A, SMG7-AS1, NEK7, LINC01353, LAMB3, NLRP3, ZNF692, ZNF692-DT, LOC105376478, ENSG00000289898, ENSG00000289636, CSTF2T, RASGRP2, ENSG00000290026, RIN1, ACY3, ATG16L2, AP000786.1, REXO2, RPS25, TRAPPC4, ENSG00000283704, ING4, AC125494.1, AC117498.1,
DDX23, ATF1, SOAT2, COPZ1, PYM1, STAT6, CAND1, CEP83, CEP83-DT, TXNRD1, MIR4496, RHOF, MICU2, SETDB2, UPF3A, AP4S1, STRN3, MIA2-AS1, LOC105370489, GABPB1, STOML1, PPCDC, MESP2, SRCAP, SRCAP-AS1,
CIAO2B, CES2, NIP7, COG8, ZNF19, RNF166, FLOT2, AC024267.6, SLFN12L, STAT5B, FMNL1, ENSG00000267121, ANKRD29, TPGS1, ENSG00000266933, DUS3L, PDE4A, BST2, BISPR, ELL, ENSG00000267375, SNRPA, ACTMAP, CCDC9, AC008532.1,
SPHK2, RPL18, SEC1P, PPP1R15A, ZSCAN5A, ZSCAN5A-AS1, ENSG00000236008, YWHAQ, AGBL5, PREPL, CAMKMT, SRBD1, LINC02245, C2orf42, WDR75, ENSG00000288866, RPE, ENTPD6, HCK, RNA5SP482, SRC, PIGT, STAU1, ENSG00000273812, ENSG00000289634,
PDXK, AP001476.2, EIF4ENIF1, AL096701.4, SNU13, C22orf46P, THUMPD3-AS1, ANKRD28, DLEC1, SS18L2, ENSG00000235058, SUCLG2-DT, LOC124900558, MSL2, DIPK2A, ENSG00000289885, AC117394.2, PTX3, CCDC50, NSD2, SH3TC1, RUFY3, SDAD1, NUDT9, SPP1,
PPA2, SPATA4, ENSG00000271538, CENPU, LINC02236, WDR41, ZCCHC9, CKMT2-AS1, RASA1, LUCAT1, PGGT1B, AC008494.3, TICAM2, ENSG00000249249, HNRNPA0, FBXO38, ENSG00000247199, GM2A, RNF145, ENSG00000288851, MDC1, TUBB, GPANK1, CSNK2B, CLIC1,
NFYA, OARD1, PEX6, ENSG00000231881, MTO1, MICAL1, ENSG00000286691, ENSG00000235944, ENSG00000291099, ARL4A, ENSG00000259826, MRPS24, RFC2, PTPN12, LOC124900246, TNFRSF10C, ELP3, TACC1, MCM4, PRKDC, COX6C, AC105328.1, OXR1, EIF3H, UTP23,
MINCR, HEMGN, RAD23B, POLE3, C9orf43, LOC102723324, STOM, DPM2, CXorf58, APOO, CFP, ENSG00000289014, RPS6KA1, AL353622.2, ENSG00000229388, SF3A3, ZYG11B, ANKRD13C, ANKRD13C-DT, AC099063.1, TRMT13, SASS6, WDR77, ATP5PB, TRIM46,
FCER1G, CACYBP, LOC105371622, RGS18, RGS1, CAMSAP2, HERC4, ENSG00000237139, FGFBP3, FGFBP3-AS1, COX15, CUTC, ENSG00000285932, ABLIM1, AP2A2, NRIP3, NRIP3-DT, ZBED5, ZBED5-AS1, CAT, ENSG00000289526, ENSG00000255139, PTPRCAP, CEP295, ZPR1,
AP000926.2, RAD52, ATF7IP, ENSG00000244573, ENSG00000290040, RPAP3, ENSG00000257433, SLC48A1, PRPF40B, ATG101, TARBP2, AC023509.3, SPRYD4, TSFM, SLC16A7, MIRLET7IHG, AC048341.2, APPL2, AC078874.1, AC078929.1, GPN3, FAM216A, PSMD9, ENSG00000256950, AC069503.4,
ZCCHC8, AC127002.2, OGFOD2, ABCB9, ENSG00000256028, ENSG00000230731, OXA1L, OXA1L-DT, AP5M1, EXOC5, MIR4706, AC004828.1, RBM25, AL135818.1, LINC02314, SHF, ENSG00000244879, PML, MIR4513, FES, LOC100421173, NKD1, LOC388282, TK2, AC010542.4,
PHAF1, NUTF2, DPEP2, DDX19B, VAC14, ZNF276, NUP88, RPAIN, NLRP1, SSH2, PPP1R9B, LOC107985074, ENSG00000228007, ENSG00000290024, TGIF1, RALBP1, ATP5F1A, SLC39A3, ENSG00000267001, NCLN, AC022146.2, FBXL12, YJU2B, ADGRE2, MYO9B,
HAUS8, RPL18A, TBCB, POLR2I, ENSG00000279504, BCL2L12, IRF3, NKG7, ENSG00000269181, ENSG00000268267, AGBL5-AS1, CCDC121, GPN1, LRPPRC, ENSG00000288707, CRIPT, PIGF, CCDC88A, ENSG00000228590, PCBP1-AS1, MRPL53, ENSG00000290104, SFT2D3, UBXN4, GALNT3,
AC009495.3, ENSG00000213160, AC074286.1, MFSD6, ENSG00000229647, AC006994.2, DOCK10, SIRPB1, ENSG00000260861, C20orf203, LOC124905170, TOM1, AL008635.1, RANGAP1, BRPF1, ENSG00000228956, ENSG00000284669, SEC22C, TASOR, RPP14, HTD2, KCTD6, AC116036.2, ANAPC13, CEP63,
ENSG00000288700, PIK3CB, P2RY14, VPS8, PIGX, CEP19, FRYL, UBA6, UBA6-DT, SLC9B1, FHIP1A-DT, FBXO4, HEXB, ENSG00000272523, ENSG00000289260, DMXL1, ENSG00000249494, WDR55, PTTG1, TRIM41, ZSCAN23, HCG27, AL662844.4, TFEB, NCOA7,
AL355881.1, UTRN, SYTL3, GARS1, CDK13, CHCHD2, ENSG00000291153, PMS2P4, ZNF3, DNAJC2, PSMC2, IMPDH1, PTK2B, AC009630.2, DENND3-AS1, RECQL4, LRRC14, CKS2, CENPP, NOL8, SNX30, HSPA5, HSPA5-DT, CIZ1, SNX12,
CNR2, TFAP2E-AS1, UTP11, LOC130932201, STIL, NRDC, ATG4C, HS2ST1, SELENOF, LRRC8D, ENSG00000272931, RTCA, ENSG00000224616, CDC14A, EEIG2, S100A11, KRTCAP2, MTX1, FDPS, TMCO1, ENSG00000224358, KIFAP3, DHX9, ENSG00000287808, LBR,
SDE2, ENSG00000289341, LINC01132, LGALS8, LINC02649, MALRD1-AS1, MIR1915, SKIDA1, MLLT10, ANKRD26, NRP1, ENSG00000230555, ENSG00000248682, PALD1, SLC29A3, PPP3CB, PPP3CB-AS1, PPIF, HELLS, KAZALD1, KCNIP2, PDCD11, ATP5MK, ITPRIP, LINC01163,
IFITM1, PTDSS2, STIM1, AC090587.2, STIM1-AS1, MIR4687, GTF2H1, WT1-AS, WT1, AC068205.2, FTH1, ENSG00000279491, SNORA57, CNIH2, AP001107.2, PRCP, PIH1D2, NKAPD1, JAML, HSPA8, TIGAR, STYK1, CREBL2, ENSG00000255760, KANSL2,
PRKAG1, SMUG1, LYZ, GLIPR1, CRY1, DYNLL1, EEF1AKMT1, LINC00426, RNASEH2B, NEK3, HMGB3P4, PPP2R3C, PRORP, ENSG00000258790, RN7SL2, AL627171.1, ENSG00000282885, MAP4K5, ATL1, WDR89, LOC105370532, ZFP36L1, SIPA1L1, PSEN1, EIF2B2,
GTF2A1, GTF2A1-AS1, TEDC1, ENSG00000175779, MAPKBP1, AC023906.2, ENSG00000259709, AC007950.2, SNX1, BBS4, HIGD2B, PRMT2IP, IL16, ENSG00000289200, ATF7IP2, TBX6, AARS1, GSE1, RAP1GAP2, SHBG, SAT2, ENSG00000288929, ENSG00000288748, B9D1, MAPK7,
EVI2B, PLXDC1, MIR4736, ARHGAP27P1-BPTFP1-KPNA2P3, MIR6080, NT5C, ENSG00000279035, UNC13D, LRRC45, CENPX, SMAD4, ENSG00000289868, TXNL4A, DPP9, UBL5, ZNF69, ZNF799, ENSG00000268744, ZNF599, GMFG, ENSG00000290031, GSK3A, ENSG00000279539, MEGF8, ZNF230,
ZNF230-DT, TOMM40, ENSG00000267282, DMWD, AC093503.2, MIR3190, MIR3191, SIGLECL1, ENSG00000236790, SELENOI, ADGRF3, AC010883.3, CEP68, PCBP1, LCT-AS1, CDCA7, WIPF1, ITGA4, BARD1, SNHG31, ENSG00000289157, TMX4, ENSG00000229766, CST3, SLA2,
SAMHD1, PKIG, CASS4, LSM14B, ENSG00000289236, ENSG00000223799, IL10RB, NAGA, Z99716.2, PACSIN2, LOC105377205, ENSG00000289558, CCR1, SHISA5, LAMB2, ARL6IP5, SHQ1, PLS1, TRPC1, AC072028.1, RAP2B, AC084036.1, ENSG00000233058, ENSG00000231770, RNF168,
UVSSA, SH3BP2, BOD1L1, MIR5091, PI4K2B, SCARB2, ANTXR2, FBXO8, CEP44, PTGER4, ENSG00000289540, GZMA, SLC38A9, SLCO4C1, NREP, RAPGEF6, ETF1, ENSG00000289155, MIR4638, NUP153, ENSG00000272269, PIM1, TREML2, ZNF292, LOC124901355,
SF3B5, LATS1, ENSG00000227508, HYCC1, RABGEF1, AC027644.3, SEMA3D, AKAP9, MCM7, AP4M1, HILPDA, HILPDA-AS1, ENSG00000273184, TMEM209, LINC-PINT, AKR1B1, ENSG00000280215, LINC00968, UBXN2B, TRIQK, LOC101927588, LINC00861, LOC124902027, PLEC, ADCK5,
CDC37L1, CDC37L1-DT, RIC1, INCR1, C9orf72, FANCG, SMC2, PHF19, RAB14, RBM18, MRRF, PTGES2, PTGES2-DT, BBLN, OGT, CUL4B, HCFC1, GNB1, GNB1-DT, BX284668.6, ENSG00000290122, RSRP1, AL031432.3, SH3BGRL3, PHC2,
ZMYM1, SFPQ, TAL1, MIR7156, ZNF326, ENSG00000228175, PHTF1, RNA5SP55, ANP32E, ETV3, MGST3, BLZF1, NME7, METTL13, ASPM, CENPF, ZNF678, NTPCR, RBM34, ENSG00000289114, STAM, STAM-DT, AL358780.1, PCAT5, ZNF32,
IFIT3, ENTPD1-AS1, ZNF518A, AC021037.1, SFR1, CACUL1, BET1L, RIC8A, POLR2L, TSPAN4, TRPC2, ZNF143, ZNF143-AS1, AMPD3, LOC124902629, ENSG00000289919, HPS5, ATG13, HARBI1, CSKMT, ENSG00000255432, C11orf98, LBHD1, UQCC3, SNORD27,
SF3B2, NPAS4, CHKA, FADD, PCF11, CTSC, CWF19L2, FYRD1, AC018653.3, SLC2A3, IRAG2, DNAI7, ETFRF1, CD63, CS, ENSG00000257303, SHMT2, AC137834.2, DDIT3, PPP1R12A, PPP1R12A-AS1, AC010201.1, NDUFA12, NFYB, PWP1,
BRAP, ACAD10, RNF34, MPHOSPH9, MTRFR, FBRSL1, PARP4, DGKH, BORA, MZT1, DNAJC3, TRAV31, NRL, MDP1, ENSG00000260669, RPS29, LINC03033, LINC01303, ENSG00000258623, EXD2, RAD51, RAD51-AS1, EXD1, CHP1, AC051619.8,
ENSG00000259354, SPPL2A, ARPP19, ENSG00000289525, MAN2C1, ENSG00000260274, MORF4L1, CEP20, ITGAM, KRABD5, CMC2, CENPN, ENSG00000286221, MPHOSPH6, ENSG00000261029, AC009063.1, KLHDC4, SMG6, ARRB2, EIF5A, EPN2-AS1, PHF12, AC023389.1, NAGLU, ENSG00000266929,
MILR1, SLC16A6, PRKAR1A, SNHG20, SCARNA16, MIR6516, AC132872.1, LINC01970, NARF, NARF-AS2, MYL12A, AP005329.3, ENSG00000177337, ENSG00000266969, ENSG00000267239, SS18, ZNF24, HAUS1, AC104365.3, TIMM21, FBXO15, CNDP2, PCSK4, MYO1F, ZNF559,
ZNF559-ZNF177, ICAM4, ICAM3, ZNF443, ENSG00000268870, DNAJB1, F2RL3, DDA1, ZNF101, ZNF302, SCGB2B2, ENSG00000279329, SERTAD1, AC010271.2, ENSG00000254887, MIR6800, ZNF83, LOC122539214, LAIR1, RNASEH1, RNASEH1-DT, ENSG00000286905, LOC105373432, MPV17, SPAST,
SNRPG, CCT7, TMSB10, RFX8, TTL, CLASP1, NIFK-AS1, STAM2, AC079790.2, LY75, LY75-CD302, STK17B, CASP10, CYP20A1, ENSG00000289294, CTDSP1, AC021016.3, ASB1, AC016999.1, RPS15AP1, MANBAL, LINC01270, GNAS, ENSG00000176659, HEMK2,
ENSG00000230212, DDX17, GRAP2, ITPR1, ITPR1-DT, ATG7, STT3B, ENSG00000288926, MLH1, EPM2AIP1, ACAA1, LZTFL1, GNAI2, TMEM115, RAD54L2, LOC124906379, PSMD6, GBE1, ALCAM, TMEM39A, TIMMDC1, ENSG00000272662, Metazoa_SRP, CEP70, ENSG00000242244,
RPL22L1, SOX2-OT, PCYT1A, AC147067.1, ENSG00000278778, SEPSECS, ENSG00000281501, RELL1, FAM47E, AC112253.1, ABRAXAS1, HERC5, MTTP, TRMT10A, ANXA5, EXOSC9, LINC02217, RICTOR, ENSG00000289196, PIK3R1, MEF2C, ENSG00000290020, RAD50, MATR3, TNIP1,
ENSG00000289970, CPEB4, HNRNPH1, CANX, NEDD9, FLOT1, ENSG00000272273, FKBPL, HMGA1, RPS10, RPS10-NUDT3, SLC17A5, USP45, LAMA2, TXLNB, ENSG00000257065, LTV1, ARID1B, HNRNPA1P49, SEPTIN7, CLIP2, ENSG00000287815, PDAP1, BUD31, ENSG00000228393,
FSCN3, TRBV7-3, ZNF398, LMBR1, TNFRSF10A, TNFRSF10A-DT, CLU, ADAM9, TM2D2, UBE2W, ENSG00000258677, IMPA1, RPL30, ENSG00000288752, SOD1P3, ENSG00000291308, SLC52A2, AC084125.3, ENSG00000289159, TLE4, ENSG00000259953, SURF6, UBAC1, TXLNG, ZNF81,
FAM156A, KDM5C, AL034397.2, OCRL, ARHGEF6, AURKAIP1, ENSG00000270330, RNU5E-1, AL021155.5, RUNX3, EYA3, AL360012.1, RNU11, RN7SL371P, ENSG00000233246, AIRIM, ZFP69B, ZFP69B-DT, ENSG00000288955, KTI12, AL445685.1, ENSG00000285839, ZFYVE9, DEPDC1, DEPDC1-AS1,
SSX2IP, BCAR3, AL049796.1, AGL, HENMT1, AL160171.1, AKNAD1, WDR47, TAF13, AL356488.2, SCARNA2, PYGO2, ENSG00000271380, MUC1, MRPL24, SH2D2A, TAGLN2, SUCO, DARS2, CENPL, ZBTB37, GAS5, COLGALT2, EDEM3, RO60,
UCHL5, TMEM9, IPO9, IPO9-AS1, AC244034.2, UTP25, RCOR3, SRP9, PARP1, ENSG00000289377, EXO1, ENSG00000288723, CEP170, ZNF669, PGBD2, NSUN6, ABI1, ZNF33A, AC069547.2, DDX21, ENSG00000231471, SYNPO2L, ENSG00000278333, PTEN, FAS,
ACTR1A, PCGF6, C10orf143, IRAG1-AS1, LIN7C, BDNF-AS, TUT1, ENSG00000255508, RNU6-1306P, PRDX5, TRMT112, CDCA5, ZFPL1, PC, ALDH3B1, RNF121, XNDC1N, XNDC1N-ZNF705EP-ALG1L9P, NUMA1, LRRC51, LRTOMT, ARAP1, NDUFC2, NDUFC2-KCTD14, SESN3,
PAFAH1B2, ENSG00000254678, ARHGEF12, TBCEL, CCDC15, CCDC15-DT, GAPDH, C1RL, C1RL-AS1, ENSG00000290042, FAR2, RESF1, YAF2, TMBIM6, NR4A1, AAAS, CALCOCO1, CD63-AS1, AC025162.2, RNF41, STAT2, INHBC, MBD6, AGAP2, ENSG00000289283,
C12orf76, NRAV, CAB39L, ENSG00000233672, DACH1, NDFIP2, NDFIP2-AS1, MIR623, TM9SF2, ENSG00000259130, RN7SL1, GNG2, MAP3K9, FOS, ENSG00000275198, HSP90AA1, MARK3, AC051619.7, DTWD1, FAM227B, AC084781.1, MINDY2, MINDY2-DT, MAP2K1, HMG20A,
PEAK1, FAH, MESD, ENSG00000288872, AC019254.2, IL21R, GPT2, ENSG00000279420, KARS1, ENSG00000166848, MC1R, PRDM7, ACAP1, USP43, AC118755.2, ALDH3A2, TAOK1, AC068025.1, MIR4523, LASP1, RPL19, CCR7, ENSG00000263293, AC005920.4, AC015813.4,
USP32, CYB561, TCAM1P, DDX5, TTYH2, MGC16275, CD300C, SCAT1, ANAPC11, ALYREF, MAFG, AC011731.1, PIAS2, KATNAL2, DYM, MBD2, TXNL1, MADCAM1, REXO1, AP3D1, ENSG00000288906, MFSD12, AC005786.2, MCEMP1, ZNF558,
MBD3L1, AC008734.2, ENSG00000196826, ZNF564, AC018761.4, ENSG00000288731, ENSG00000289246, ENSG00000280194, BLVRB, SPTBN4, HNRNPUL1, B9D2, POU2F2, SNRNP70, ADI1, LOC124907725, PDIA6, ASXL2, RAB10, DYNC2LI1, FOXN2, PPP1R21, ENSG00000272663, B3GNT2, UGP2,
FBXO41, AUP1, HTRA2, FAHD2A, SNRNP200, UNC50, COA5, ARL6IP6, PRPF40A, CYTIP, GCA, DYNC1I2, NFE2L2, MTND5P25, METTL21A, SCYGR10, ILKAP, APMAP, AL035661.2, LINC00028, ZNF341, LOC124904890, SNHG11, CCN5, RTEL1,
MIR155, ATP5PO, ADA2, SGSM3, MIR1281, POLDIP3, Z93241.1, RNU12, PARVG, CDPF1, ENSG00000289858, ZBED4, HDAC10, BTD, NGLY1, ENSG00000271943, ENSG00000252410, ENSG00000228350, ARIH2, ARIH2OS, GLT8D1, SPCS1, LINC00506, CGGBP1, C3orf38,
WDR5B, ENSG00000242531, WDR5B-DT, SEMA5B, RNU2-37P, RUVBL1-AS1, TSC22D2, TIPARP, DNAJC19, AP2M1, RUBCN, FAM193A, LINC02481, CCDC149, RBPJ, PGM2, TLR1, OCIAD1, ADAMTS3, THAP9, THAP9-AS1, COQ2, HERC3, EIF4E, AC019131.1,
NFKB1, AF213884.3, UBE2D3, ENSG00000246560, TBCK, AIMP1, AC080078.1, ARFIP1, TIGD4, MARCHF6, GUSBP1, C5orf22, DROSHA, SMIM15, ENSG00000251279, MSH3, DHFR, ARB2A, ARB2A-DT, ENSG00000224032, SNORA13, MARCHF3, DIAPH1, ENSG00000228737, ANXA6,
AC008641.1, MAT2B, ZNF879, SNRNP48, KDM1B, H1-5, AL662873.1, ENSG00000289100, BLTP3A, SRSF3, ZFAND3-DT, RNGTT, ENSG00000280277, ENSG00000289931, ATG5, SNX3, ENSG00000286562, ENSG00000236703, BCLAF1, LOC124901408, ENSG00000286646, CCDC28A, CCDC28A-AS1, ENSG00000234147, ADAT2,
FUCA2, PLAGL1, TAB2, DCPH1, RMND1, TMEM181, AL603783.1, GPR146, ETV1, LINC02981, NUDCD3, POR, MIR4651, YWHAG, ZSCAN21, MBLAC1, AC073842.2, FMC1, FMC1-LUC7L2, AC083880.1, INSIG1, INSIG1-DT, ENSG00000233038, PDLIM2, ENSG00000289461,
BNIP3L, ENSG00000254687, ZNF704, OSGIN2, NDUFAF6, YWHAZ, ZNF706, ENPP2, DERL1, TRIB1, ZNF7, PUM3, ENSG00000289552, CCDC171, FOCAD, SPAG8, ENSG00000289123, IPPK, TBC1D2, CDK5RAP2, TOR1B, GBGT1, ENSG00000285245, EXD3, NOXA1,
AP1S2, UBA1, SLC35A2, MIR223HG, IGBP1, DIAPH2, BTK, RPL36A, RPL36A-HNRNPH2, TSC22D3, MTMR1, MIR3202-1, MIR3202-2, NOC2L, LINC01342, TNFRSF14, ENSG00000238164, ACOT7, DDI2, MRTO4, EMC1, HP1BP3, USP48, TEX46, KDM1A,
ENSG00000284657, PAFAH2, CEP85, ARID1A, FGR, HDAC1, AL354702.2, PRDX1, LRRC41, UQCRH, TXNDC12, DYNLT5, ACADM, ENSG00000230863, MIR760, SLC71A1, ENSG00000288826, S1PR1, SLC25A24, ENSG00000280186, GNAI3, ENSG00000290117, RNVU1-7, TARS2, AL391069.1,
TPM3, MSTO1, DAP3, YY1AP1, TMEM79, SMG5, COPA, NCSTN, LY9, CD244, PRRC2C, RABGAP1L, RABGAP1L-DT, TOR1AIP2, AL353708.1, CEP350, LINC01686, LAX1, ENSG00000285417, FCMR, CD34, PACC1, GCSAML, ENSG00000289994, USP6NL,
MEIG1, RSU1, LOC105376435, ARHGAP21, MPP7, ENSG00000282996, ZNF25, ZNF25-DT, ARHGAP22, ZWINT, LOC124902546, ENSG00000229097, CCSER2, RNU1-19P, AL157893.2, HHEX, GSTO2, MIR4482, PDZD8, CTBP2, LSP1, TSSC4, SBF2-AS1, LINC02709, NCR3LG1,
AC124798.2, RAG1, NR1H3, FADS2, WDR74, LOC102723878, SNX15, ZNHIT2, AP003068.3, ENSG00000278952, SYVN1, AP001107.3, ENSG00000289560, IGHMBP2, MRPL21, ARHGEF17-AS1, ACAT1, AP002433.1, ENSG00000289832, AC005342.2, ITFG2, ITFG2-AS1, ENSG00000258325, CHD4, LRRC23,
GABARAPL1, YARS2, AC087588.3, COX14, AC074032.1, NFE2, NACA, ARHGAP9, ENSG00000251301, NUP107, LOC100507250, CCT2, MIR3913-1, MIR3913-2, NAP1L1, LINC02404, NR2C1, ENSG00000258230, NT5DC3, ENSG00000257327, POLR3B, PPP1CC, FBXW8, TRIAP1, GATC,
P2RX4, KDM2B, ENSG00000279283, CHFR, ENSG00000236617, WBP4, NAA16, GTF2F2, LCP1, INTS6, NDRG2, TRD-AS1, TRDD3, G2E3, BRMS1L, AL162311.3, FOXA1, ENSG00000214900, GNPNAT1, GNPNAT1-DT, PPM1A, PTGR2, ENSG00000258653, NPC2, ISCA2,
PROX2, ENSG00000259096, AL356017.1, ENSG00000289137, AL132712.1, IGHV4-80, GOLGA8B, CTDSPL2, ENSG00000259595, RSL24D1, SNAPC5, MIR4512, ENSG00000245750, IMP3, AC105020.6, C15orf40, ENSG00000288850, UBE2Q2P1, LINC00933, ENSG00000291212, ATP6V0C, ENSG00000259784, FLYWCH1, ENSG00000289281, ZNF200,
ERI2, SH2B1, MAZ, CHD9, USB1, AC040169.3, ATP2A3, PHF23, PER1, EVPLL, WSB1, MIR4522, RPS7P1, SLFN13, JUP, ATP6V0A1, PSMC3IP, AC067852.5, AARSD1, BRCA1, HDAC5, ATXN7L3, EFCAB13, TBKBP1, TRIM25,
AC015912.3, RNF43, ENSG00000290039, BRIP1, POLG2, CEP112, C17orf58, VCF1, MTNAP1, AC064805.1, TNRC6C, TMC6, AC139530.1, ENSG00000262660, MRPL12, ENOSF1, AP001269.4, MIR4526, RMC1, TRAPPC8, AC009831.1, ZNF396, PSTPIP2, ZBTB7C, C18orf32,
AC100778.3, MIR1539, WDR7, ATP9B, CTDP1, CTDP1-DT, AC068473.5, AC090360.1, IZUMO4, MOB3A, MIR7850, AC092068.1, APBA3, CREB3L3, TIMM44, AC010336.8, ICAM1, AC018761.3, TRMT1, SIN3B, FCHO1, NFKBID, HCST, SPINT2, EID2,
ZNF114, ENSG00000268186, NUCB1, GYS1, RUVBL2, FCGRT, RCN3, SCAF1, AC010327.5, AC010327.7, ZNF628, ENSG00000269859, ZNF805, ZNF544, ENSG00000283515, ZNF584, ENSG00000232098, AC007463.1, EIF2B4, SNX17, MRPL33, LBH, ENSG00000227028, MSH2, EHBP1,
SERTAD2, DCTN1, WBP1, MAT2A, VAMP8, AC012307.1, TXNDC9, EIF5B, RPL31, AC016738.1, RNF149, MIR5696, GYPC, PMS1, ORMDL1, HSPD1, AC098820.3, TTLL4, MIR4777, HDAC4-AS1, GPR35, FAM110A, PCNA, CFAP61, CRNKL1,
CST9, ENSG00000230155, SCAND1, RBL1, AL136172.1, STK4, OCSTAMP, DDX27, ARFRP1, ZGPAT, LTN1, SYNJ1, PAXBP1-AS1, IGLL1, PES1, LIMK2, ENSG00000225720, LOC101927202, PRR5, GRAMD4, SETD5, BRK1, HACL1, ULK4, ANO10,
USP4, FILIP1L, ADGRG7, NFKBIZ, SLC35A5, ATG3, COPG1, DHX36, AC092944.1, ENSG00000272721, EIF2B5, AC112907.1, AC117469.1, FBXO45, WDR53, AC092933.2, RGS12, MRFAP1L2, LINC02482, TADA2B, N4BP2, AC095057.2, POLR2B, G3BP2, SMARCAD1,
SMARCAD1-DT, MCUB, ENSG00000288913, ELOVL6, LARP1B, JADE1, ELF2, TMEM131L, TMA16, HPF1, MARCHF6-DT, ENSG00000289601, RPL37, NDUFS4, ZBED3, ZBED3-AS1, PDE8B, CCNH, ENSG00000285190, LYSMD3, RFESD, KDM3B, IK, NDUFA2, MIR3655,
VTRNA1-1, ENSG00000292256, G3BP1, LOC100652758, ENSG00000279821, RMND5B, AL138831.2, ENSG00000288904, LOC100130357, SIRT5, H4C2, H1-2, H2AC7, H2BC7, ENSG00000282988, H4C9, ENSG00000290032, ZKSCAN3, RGL2, RPL7L1, CENPQ, MMUT, GSTA4, RN7SK, KIAA1586,
LINC00680, LOC101927293, ENSG00000283352, TTK, PNRC1, PNRC1-DT, UFL1, ENSG00000233797, ARMC2, CD164, CDK19, LINC01013, LOC101928373, PEX3, RNA5SP221, LINC02901, WTAP, ENSG00000112541, LINC00602, RPS6KA2, ENSG00000271253, OSBPL3, ENSG00000290103, PPIA, H2AZ2-DT,
BNIP3P11, PMS2P7, STAG3L3, STYXL1, MDH2, ZP3, PHTF2, TMEM60, ANKIB1, KRIT1, ENSG00000285953, ENSG00000289027, FAM3C, CNOT4, ENSG00000286171, AC073140.2, REPIN1, CDK5, SLC4A2, TNFRSF10D, CHMP7, RNU6-1276P, ENSG00000288735, GPAT4, ENSG00000253133,
RNU6ATAC32P, PDE7A, AC084082.1, TCF24, DPY19L4, AC068189.1, POP1, RIDA, ENSG00000237704, PABPC1, ENSG00000254197, SMARCA2, UHRF2, FOCAD-AS1, UBE2R2, UBAP2, ENSG00000288949, UBQLN1, UBQLN1-AS1, AGTPBP1, SECISBP2, NINJ1, ENSG00000158169, CDC14B, WDR31,
NIBAN2, STXBP1, SETX, RALGDS, ABCA2, RNU5F-7P, MBTPS2, HDAC6, ENSG00000101883, NKAPP1, RBMX2, TNFRSF4, ENO1, ENO1-AS1, SLC25A33, CROCCP3, RNU1-2, ENSG00000158747, ID3, SRRM1, ENSG00000290006, AL512408.1, TMEM39B, AL445248.1, THRAP3,
TOE1, MUTYH, FOXD2, PARS2, MIR6068, SRSF11, PRKACB, RPF1, SH3GLB1, CLCA4-AS1, CLCC1, RBM15, RBM15-AS1, LAMTOR5-AS1, CD101, RNVU1-19, AC253572.2, ACP6, S100A4, LOC105371729, ENSG00000289593, CD48, NDUFS2, MIR5187, ALDH9A1,
ENSG00000215838, KLHL20, TOR3A, ENSG00000223847, CFH, ENSG00000289697, ZNF281, TIMM17A, RABIF, ENSG00000225063, ELK4, SMYD2, MIA3, DEGS1, ITPKB-IT1, ITPKB, SNAP47, GUK1, ENSG00000229228, TOMM20, PFKFB3, PROSER2, JMJD1C, JMJD1C-AS1, VPS26A
